Organism: Homo sapiens
Source: Enrichr library BioPlex 2017
Set type: proteins that physically interact with the named protein or belong to its complex
Resource: http://bioplex.hms.harvard.edu/

Genes (50):
- ABCA2 (ATP binding cassette subfamily A member 2)
- AMIGO1 (adhesion molecule with Ig like domain 1)
- ARSK (arylsulfatase family member K)
- ART5 (ADP-ribosyltransferase 5)
- B3GNT2 (UDP-GlcNAc:betaGal beta-1,3-N-acetylglucosaminyltransferase 2)
- C1QL4 (complement C1q like 4)
- CACNA2D2 (calcium voltage-gated channel auxiliary subunit alpha2delta 2)
- CDC50A (cell division cycle 50 P4-ATPase accessory subunit A)
- CDC6 (cell division cycle 6)
- CHST10 (carbohydrate sulfotransferase 10)
- CHST12 (carbohydrate sulfotransferase 12)
- CNNM1 (cyclin and CBS domain divalent metal cation transport mediator 1)
- CNTNAP3B (contactin associated protein family member 3B)
- CTSF (cathepsin F)
- DNASE2B (deoxyribonuclease 2 beta)
- EGFR (epidermal growth factor receptor)
- ENPP1 (ectonucleotide pyrophosphatase/phosphodiesterase 1)
- ENTPD6 (ectonucleoside triphosphate diphosphohydrolase 6)
- HSPA5 (heat shock protein family A (Hsp70) member 5)
- HYAL2 (hyaluronidase 2)
- INSR (insulin receptor)
- ITGA4 (integrin subunit alpha 4)
- ITGA6 (integrin subunit alpha 6)
- LINGO1 (leucine rich repeat and Ig domain containing 1)
- LMLN (leishmanolysin like peptidase)
- LRIG1 (leucine rich repeats and immunoglobulin like domains 1)
- LRIG2 (leucine rich repeats and immunoglobulin like domains 2)
- LRP11 (LDL receptor related protein 11)
- MOXD1 (monooxygenase DBH like 1)
- NETO2 (neuropilin and tolloid like 2)
- POGLUT1 (protein O-glucosyltransferase 1)
- POMGNT2 (protein O-linked mannose N-acetylglucosaminyltransferase 2 (beta 1,4-))
- POMT2 (protein O-mannosyltransferase 2)
- PPP2R5D (protein phosphatase 2 regulatory subunit B'delta)
- PTP4A2 (protein tyrosine phosphatase 4A2)
- RNF130 (ring finger protein 130)
- SCARB1 (scavenger receptor class B member 1)
- SIL1 (SIL1 nucleotide exchange factor)
- SLC39A11 (solute carrier family 39 member 11)
- SMOC1 (SPARC related modular calcium binding 1)
- SPPL2B (signal peptide peptidase like 2B)
- ST3GAL6 (ST3 beta-galactoside alpha-2,3-sialyltransferase 6)
- ST6GALNAC3 (ST6 N-acetylgalactosaminide alpha-2,6-sialyltransferase 3)
- ST8SIA4 (ST8 alpha-N-acetyl-neuraminide alpha-2,8-sialyltransferase 4)
- SULF2 (sulfatase 2)
- TMEM219 (transmembrane protein 219)
- TXNDC15 (thioredoxin domain containing 15)
- UBR2 (ubiquitin protein ligase E3 component n-recognin 2)
- UGT8 (UDP glycosyltransferase 8)
- UST (uronyl 2-sulfotransferase)

Set: PON2
